Organism: Homo sapiens
Source: Harmonizome dataset GO Biological Process Annotations
Set type: biological process
Association: gene-biological process associations from curated gene annotations
Measurement: association by literature curation

Genes (48):
ARL2BP CCL5 CD40 CLCF1 CNTF CRLF1 CSF1R CSF2 CTF1 EPO ERBB4 FGFR3 FLT3 GH1 GHR HES1 HES5 HPX IFNA2 IFNG IFNL1 IGF1 IL12A IL12B IL13
IL15 IL18 IL2 IL20 IL21 IL23A IL23R IL24 IL3 IL31RA IL4 IL6 IL6R IL6ST ISL1 JAK2 KIT LCK LEP LIF LYN OSM TNFRSF1A

Gene set: positive regulation of tyrosine phosphorylation of stat protein
Any process that activates or increases the frequency, rate or extent of the introduction of a phosphate group to a tyrosine residue of a STAT (Signal Transducer and Activator of Transcription) protein. (Gene Ontology, GO_0042531)
Link: http://amigo.geneontology.org/amigo/term/GO:0042531
